transcription regulator complex (GO:0005667)
Mus musculus, miEAA, GO Annotations indirect mature

microRNAs (378):
mmu-let-7a-5p, mmu-let-7b-5p, mmu-let-7c-5p, mmu-miR-101a-3p, mmu-miR-101b-3p, mmu-miR-105, mmu-miR-106a-5p, mmu-miR-106b-5p, mmu-miR-107-3p, mmu-miR-10a-3p, mmu-miR-10a-5p, mmu-miR-10b-5p, mmu-miR-1187, mmu-miR-1192, mmu-miR-1194, mmu-miR-1195, mmu-miR-1198-5p, mmu-miR-1199-5p, mmu-miR-122-5p, mmu-miR-124-3p, mmu-miR-124-5p, mmu-miR-1251-5p, mmu-miR-1258-5p, mmu-miR-125a-3p, mmu-miR-125a-5p,
mmu-miR-125b-1-3p, mmu-miR-125b-5p, mmu-miR-1264-3p, mmu-miR-126a-3p, mmu-miR-126a-5p, mmu-miR-128-3p, mmu-miR-129-1-3p, mmu-miR-129-2-3p, mmu-miR-129-5p, mmu-miR-132-3p, mmu-miR-133a-3p, mmu-miR-133a-5p, mmu-miR-134-5p, mmu-miR-136-5p, mmu-miR-137-3p, mmu-miR-138-5p, mmu-miR-139-5p, mmu-miR-140-3p, mmu-miR-140-5p, mmu-miR-141-3p, mmu-miR-142a-3p, mmu-miR-142a-5p, mmu-miR-144-3p, mmu-miR-145a-5p, mmu-miR-146b-5p,
mmu-miR-148a-3p, mmu-miR-148b-3p, mmu-miR-149-5p, mmu-miR-150-5p, mmu-miR-152-3p, mmu-miR-153-3p, mmu-miR-155-5p, mmu-miR-15a-5p, mmu-miR-16-5p, mmu-miR-17-3p, mmu-miR-17-5p, mmu-miR-181a-5p, mmu-miR-182-5p, mmu-miR-185-5p, mmu-miR-1892, mmu-miR-1894-5p, mmu-miR-1896, mmu-miR-1897-3p, mmu-miR-18a-5p, mmu-miR-18b-5p, mmu-miR-1903, mmu-miR-190a-5p, mmu-miR-1912-3p, mmu-miR-1927, mmu-miR-1928,
mmu-miR-1929-5p, mmu-miR-1930-5p, mmu-miR-1941-3p, mmu-miR-1943-5p, mmu-miR-1946a, mmu-miR-1949, mmu-miR-1950, mmu-miR-1953, mmu-miR-1954, mmu-miR-1958, mmu-miR-1960, mmu-miR-1962, mmu-miR-1964-5p, mmu-miR-1969, mmu-miR-1971, mmu-miR-1981-5p, mmu-miR-199a-3p, mmu-miR-199a-5p, mmu-miR-19b-3p, mmu-miR-1a-3p, mmu-miR-1b-5p, mmu-miR-200a-3p, mmu-miR-200b-3p, mmu-miR-200c-3p, mmu-miR-202-3p,
mmu-miR-202-5p, mmu-miR-203-5p, mmu-miR-204-5p, mmu-miR-206-3p, mmu-miR-208a-3p, mmu-miR-208a-5p, mmu-miR-208b-3p, mmu-miR-20a-5p, mmu-miR-20b-5p, mmu-miR-210-3p, mmu-miR-211-5p, mmu-miR-214-3p, mmu-miR-216a-5p, mmu-miR-216b-5p, mmu-miR-219a-5p, mmu-miR-21a-5p, mmu-miR-221-3p, mmu-miR-222-3p, mmu-miR-223-3p, mmu-miR-224-5p, mmu-miR-23a-3p, mmu-miR-23b-3p, mmu-miR-23b-5p, mmu-miR-24-3p, mmu-miR-26a-5p,
mmu-miR-26b-5p, mmu-miR-27a-3p, mmu-miR-27a-5p, mmu-miR-27b-3p, mmu-miR-2861, mmu-miR-290a-5p, mmu-miR-291a-3p, mmu-miR-291b-3p, mmu-miR-292a-5p, mmu-miR-294-3p, mmu-miR-294-5p, mmu-miR-295-3p, mmu-miR-295-5p, mmu-miR-297a-5p, mmu-miR-297b-3p, mmu-miR-297b-5p, mmu-miR-297c-5p, mmu-miR-298-5p, mmu-miR-29b-1-5p, mmu-miR-29b-3p, mmu-miR-29c-3p, mmu-miR-300-3p, mmu-miR-301b-3p, mmu-miR-302a-3p, mmu-miR-302b-3p,
mmu-miR-302d-3p, mmu-miR-3059-5p, mmu-miR-3061-3p, mmu-miR-3062-5p, mmu-miR-3063-3p, mmu-miR-3064-5p, mmu-miR-3065-5p, mmu-miR-3067-5p, mmu-miR-3069-3p, mmu-miR-3078-5p, mmu-miR-3082-3p, mmu-miR-3082-5p, mmu-miR-3083-5p, mmu-miR-3085-3p, mmu-miR-3085-5p, mmu-miR-3087-3p, mmu-miR-3089-5p, mmu-miR-3093-3p, mmu-miR-3093-5p, mmu-miR-3095-3p, mmu-miR-3095-5p, mmu-miR-3097-3p, mmu-miR-3098-3p, mmu-miR-30a-5p, mmu-miR-30b-5p,
mmu-miR-30c-5p, mmu-miR-30d-5p, mmu-miR-30e-5p, mmu-miR-31-5p, mmu-miR-3100-3p, mmu-miR-3102-3p, mmu-miR-3102-5p, mmu-miR-3103-3p, mmu-miR-3109-3p, mmu-miR-3110-5p, mmu-miR-320-3p, mmu-miR-323-3p, mmu-miR-323-5p, mmu-miR-324-3p, mmu-miR-326-3p, mmu-miR-329-3p, mmu-miR-33-5p, mmu-miR-330-5p, mmu-miR-335-3p, mmu-miR-335-5p, mmu-miR-338-3p, mmu-miR-339-5p, mmu-miR-340-5p, mmu-miR-342-3p, mmu-miR-343,
mmu-miR-344d-3p, mmu-miR-344e-3p, mmu-miR-344f-3p, mmu-miR-344f-5p, mmu-miR-344g-3p, mmu-miR-3470a, mmu-miR-3470b, mmu-miR-3471, mmu-miR-3473a, mmu-miR-3473c, mmu-miR-3473d, mmu-miR-3474, mmu-miR-34b-3p, mmu-miR-34b-5p, mmu-miR-34c-5p, mmu-miR-350-3p, mmu-miR-3572-3p, mmu-miR-3618-3p, mmu-miR-362-3p, mmu-miR-362-5p, mmu-miR-363-3p, mmu-miR-363-5p, mmu-miR-369-3p, mmu-miR-374b-5p, mmu-miR-374c-5p,
mmu-miR-375-3p, mmu-miR-376b-3p, mmu-miR-377-3p, mmu-miR-378a-3p, mmu-miR-380-3p, mmu-miR-384-5p, mmu-miR-3971, mmu-miR-410-3p, mmu-miR-421-3p, mmu-miR-425-5p, mmu-miR-431-5p, mmu-miR-434-3p, mmu-miR-449a-5p, mmu-miR-450b-5p, mmu-miR-451a, mmu-miR-455-3p, mmu-miR-466a-3p, mmu-miR-466a-5p, mmu-miR-466b-3p, mmu-miR-466c-3p, mmu-miR-466d-3p, mmu-miR-466d-5p, mmu-miR-466e-3p, mmu-miR-466e-5p, mmu-miR-466f,
mmu-miR-466f-3p, mmu-miR-466h-3p, mmu-miR-466h-5p, mmu-miR-466i-3p, mmu-miR-466i-5p, mmu-miR-466j, mmu-miR-466k, mmu-miR-466l-3p, mmu-miR-466l-5p, mmu-miR-466m-3p, mmu-miR-466m-5p, mmu-miR-466n-3p, mmu-miR-466n-5p, mmu-miR-466o-3p, mmu-miR-466p-3p, mmu-miR-466p-5p, mmu-miR-466q, mmu-miR-467f, mmu-miR-467g, mmu-miR-470-5p, mmu-miR-484, mmu-miR-485-5p, mmu-miR-486a-5p, mmu-miR-491-5p, mmu-miR-495-3p,
mmu-miR-497b, mmu-miR-499-5p, mmu-miR-500-3p, mmu-miR-501-3p, mmu-miR-509-5p, mmu-miR-5098, mmu-miR-5101, mmu-miR-511-3p, mmu-miR-5110, mmu-miR-5112, mmu-miR-5119, mmu-miR-5120, mmu-miR-5123, mmu-miR-5125, mmu-miR-5127, mmu-miR-5129-5p, mmu-miR-5130, mmu-miR-5132-5p, mmu-miR-5133, mmu-miR-5135, mmu-miR-539-5p, mmu-miR-540-3p, mmu-miR-541-5p, mmu-miR-542-3p, mmu-miR-543-3p,
mmu-miR-544-3p, mmu-miR-544-5p, mmu-miR-546, mmu-miR-547-3p, mmu-miR-5626-3p, mmu-miR-568, mmu-miR-590-3p, mmu-miR-615-5p, mmu-miR-653-5p, mmu-miR-665-3p, mmu-miR-669b-5p, mmu-miR-669c-3p, mmu-miR-669e-5p, mmu-miR-669f-3p, mmu-miR-669g, mmu-miR-669m-3p, mmu-miR-669m-5p, mmu-miR-669n, mmu-miR-671-3p, mmu-miR-672-3p, mmu-miR-673-3p, mmu-miR-673-5p, mmu-miR-674-5p, mmu-miR-677-5p, mmu-miR-680,
mmu-miR-683, mmu-miR-684, mmu-miR-686, mmu-miR-690, mmu-miR-6901-3p, mmu-miR-692, mmu-miR-6927-3p, mmu-miR-693-3p, mmu-miR-694, mmu-miR-6940-3p, mmu-miR-6945-3p, mmu-miR-6951-5p, mmu-miR-6998-3p, mmu-miR-7013-3p, mmu-miR-7018-5p, mmu-miR-7025-5p, mmu-miR-7026-5p, mmu-miR-703, mmu-miR-7035-3p, mmu-miR-7042-3p, mmu-miR-705, mmu-miR-706, mmu-miR-709, mmu-miR-712-5p, mmu-miR-717,
mmu-miR-7217-5p, mmu-miR-7220-5p, mmu-miR-7233-3p, mmu-miR-741-3p, mmu-miR-742-3p, mmu-miR-743a-3p, mmu-miR-743b-3p, mmu-miR-758-3p, mmu-miR-759, mmu-miR-760-3p, mmu-miR-760-5p, mmu-miR-762, mmu-miR-7648-5p, mmu-miR-7685-5p, mmu-miR-7a-5p, mmu-miR-7b-5p, mmu-miR-802-5p, mmu-miR-804, mmu-miR-875-3p, mmu-miR-875-5p, mmu-miR-876-5p, mmu-miR-877-5p, mmu-miR-879-5p, mmu-miR-882, mmu-miR-9-5p,
mmu-miR-92a-3p, mmu-miR-93-5p, mmu-miR-96-5p
